Hypocalcemic seizures
Homo sapiens, DisGeNET, all sources

UMLS: C1855841
Class: Disease or Syndrome

Score 0.1 to 0.3 (10):
TBCE, CYP27B1, GATA3, GNAS, VDR, STX16, TNFRSF11A, GCM2, FAM111A, CYP2R1

Score below 0.1, mostly text-mined (1):
CASR
